CBF3 complex
Homo sapiens, Enrichr library Jensen COMPARTMENTS

Set type: proteins located in a subcellular compartment
Resource: http://compartments.jensenlab.org/

Genes (57):
ALDH18A1, GUSB, CDC42EP3, CD1A, AASS, SHMT1, NUP160, LTA4H, NDUFB9, HSP90AA1, HPGDS, PPT1, CDC14A, FOSL2, ARF4, ATP5MC2, MYC, CBFA2T3, FRZB, INCENP, SKP1, CEBPZ, ATP5MC1, NFYB, CENPS,
AURKB, DKC1, RAB18, ZKSCAN7, MSC, FBXW7, PITX2, ATP5MC3, NFYC, DEGS1, UBE2I, MITF, ATN1, RAP2A, DDX42, BATF, CETN3, ZMIZ1, NOA1, ASCC3, CDC34, SOS2, CENPA, CENPB, IL2RG,
RBPJ, NFYA, RUNX1T1, ZFPM2, ICE1, PIAS2, SOS1
